Phenotype: increased circulating serum albumin level
Species: Rattus norvegicus
Database: Rat Genome Database, Mammalian Phenotype annotations
Description: blood serum albumin concentration above the normal range
Identifier: MP:0002965
Synonyms: hyperalbuminaemia; hyperalbuminemia
Parent terms: is a abnormal circulating serum albumin level; is a increased circulating protein level

Genes whose perturbation gives this phenotype (2):
- Lrrk2 (leucine-rich repeat kinase 2): PMID:23799078
- Rarres2 (retinoic acid receptor responder 2): PMID:29906243
